# preretinal fibrosis

Organism: Danio rerio
Source: Alliance of Genome Resources disease annotations
Evidence codes: IEA electronic annotation

A membrane on the vitreal surface of the retina resulting from the proliferation of one or more of three retinal elements: (1) fibrous astrocytes; (2) fibrocytes; and (3) retinal pigment epithelial cells. Localized epiretinal membranes may occur at the posterior pole of the eye without clinical signs or may cause marked loss of vision as a result of covering, distorting, or detaching the fovea centralis. Epiretinal membranes may cause vascular leakage and secondary retinal edema. In younger individuals some membranes appear to be developmental in origin and occur in otherwise normal eyes. The majority occur in association with retinal holes, ocular concussions, retinal inflammation, or after ocular surgery. (Newell, Ophthalmology: Principles and Concepts, 7th ed, p291)

Associated genes (2):
- timp2b (TIMP metallopeptidase inhibitor 2b): marker via orthology, IEA based on TIMP2 (Hsa)
- timp2a (TIMP metallopeptidase inhibitor 2a): marker via orthology, IEA based on TIMP2 (Hsa)

Identifier: DOID:2006
Synonyms: cellophane maculopathy; epiretinal membrane; ERM; macular puckering of retina; macular retinal puckering
Parent terms: is a degeneration of macula and posterior pole
